Organism: Homo sapiens
Source: miEAA, miRTarBase mature

microRNAs (52):
- hsa-miR-101-3p
- hsa-miR-1236-3p
- hsa-miR-1238-5p
- hsa-miR-129-5p
- hsa-miR-1537-5p
- hsa-miR-155-5p
- hsa-miR-15b-3p
- hsa-miR-200a-3p
- hsa-miR-204-5p
- hsa-miR-27a-3p
- hsa-miR-3152-5p
- hsa-miR-3161
- hsa-miR-320a-3p
- hsa-miR-320b
- hsa-miR-320c
- hsa-miR-320d
- hsa-miR-3659
- hsa-miR-3689a-5p
- hsa-miR-3689b-5p
- hsa-miR-3689e
- hsa-miR-3689f
- hsa-miR-3926
- hsa-miR-425-5p
- hsa-miR-4264
- hsa-miR-4429
- hsa-miR-4436b-5p
- hsa-miR-452-5p
- hsa-miR-4633-3p
- hsa-miR-4658
- hsa-miR-4677-3p
- hsa-miR-4679
- hsa-miR-4753-3p
- hsa-miR-4753-5p
- hsa-miR-4758-5p
- hsa-miR-4778-5p
- hsa-miR-4793-5p
- hsa-miR-4797-3p
- hsa-miR-5002-5p
- hsa-miR-5196-3p
- hsa-miR-574-5p
- hsa-miR-6500-5p
- hsa-miR-6509-3p
- hsa-miR-6515-3p
- hsa-miR-6790-5p
- hsa-miR-6794-3p
- hsa-miR-6809-3p
- hsa-miR-6836-3p
- hsa-miR-6870-3p
- hsa-miR-6874-5p
- hsa-miR-8055
- hsa-miR-8081
- hsa-miR-9-3p

microRNA set: THRB
